# SLC35G1

Organism: Homo sapiens
Source: miEAA, miRTarBase mature

microRNAs (55):
- hsa-miR-124-3p
- hsa-miR-125a-5p
- hsa-miR-125b-5p
- hsa-miR-150-5p
- hsa-miR-192-5p
- hsa-miR-193b-3p
- hsa-miR-196a-5p
- hsa-miR-196b-5p
- hsa-miR-208a-5p
- hsa-miR-208b-5p
- hsa-miR-215-5p
- hsa-miR-23a-5p
- hsa-miR-23b-5p
- hsa-miR-302a-5p
- hsa-miR-3150a-5p
- hsa-miR-3150b-5p
- hsa-miR-331-5p
- hsa-miR-340-5p
- hsa-miR-345-3p
- hsa-miR-362-5p
- hsa-miR-3927-3p
- hsa-miR-4319
- hsa-miR-4324
- hsa-miR-4424
- hsa-miR-4693-3p
- hsa-miR-4732-3p
- hsa-miR-4753-5p
- hsa-miR-4760-3p
- hsa-miR-4777-5p
- hsa-miR-500a-5p
- hsa-miR-500b-5p
- hsa-miR-518d-5p
- hsa-miR-518e-5p
- hsa-miR-518f-5p
- hsa-miR-519a-5p
- hsa-miR-519b-5p
- hsa-miR-519c-5p
- hsa-miR-520c-5p
- hsa-miR-522-5p
- hsa-miR-523-5p
- hsa-miR-526a-5p
- hsa-miR-6077
- hsa-miR-627-3p
- hsa-miR-642b-5p
- hsa-miR-6509-5p
- hsa-miR-664a-3p
- hsa-miR-670-5p
- hsa-miR-6715b-3p
- hsa-miR-6761-5p
- hsa-miR-6814-5p
- hsa-miR-6831-3p
- hsa-miR-6831-5p
- hsa-miR-6854-5p
- hsa-miR-7-5p
- hsa-miR-7844-5p
